Organism: Mus musculus
Source: Enrichr library MGI Mammalian Phenotype Level 4 2024
Set type: genes associated with a phenotype
Resource: http://www.informatics.jax.org/

Genes (19):
MIR92A1, Evx2, Gdf5, Gas1, Flnb, Hoxd12, Bmpr1b, Rspo2, Fbn1, Zeb1, Hoxd13, Adamts17, Shh, Lmbr1, Ror2, Zbtb16, Sfn, Gli3, Ihh

Gene list: Brachyphalangia MP:0002543
